Relations of Homo sapiens MAX in MSigDB transcription factor motif sets, through Pathway Commons

MAX controls expression of AATF; ABCA1; ABCE1; ABTB2; ACAP3; ACVR2A; ACY1; ADAM12; ADAMTS17; ADAMTS19; ADAMTS3; ADD3; ADSS2; AFF4; AGO2; AHCTF1; AJUBA; AK3; AKAP1; AKAP12; ALDH1A2; ALDH3B1; ALDH6A1; ALOXE3; AMDHD2.
MAX controls expression of AMMECR1L; AMPD2; ANAPC10; ANAPC13; ANGPT2; ANKHD1; ANKHD1-EIF4EBP3; ANKMY2; ANKRD12; ANKRD17; ANKS1A; ANKZF1; AP1S2; APLN; APOA5; ARF6; ARHGAP44; ARHGAP45; ARL3; ARMC6; ARMT1; ARPC5; ARRDC3; ASCL1; ASCL2.
MAX controls expression of ASXL1; ATAD3A; ATAD3B; ATF4; ATF7IP; ATG5; ATG9A; ATOH8; ATOSB; ATP6V1A; ATP6V1C1; ATXN3; ATXN7L2; B3GALT2; B3GNT9; BACH1; BACH2; BAP1; BATF3; BAX [PMID 11103792]; BCAS3; BCKDHA; BCL11B; BCL7C; BCL9L.
MAX controls expression of BCOR; BEND4; BHLHA15; BHLHE41; BMP2K; BMP4; BMP6; BMP7; BOK; BRD2; BRDT; BZW2; C1QTNF5; C1orf21; C1orf43; CA10; CA14; CACUL1; CAD [PMID 9811896, 9869632, 11673469, 12177005, 12776177, 17967894]; CALB2; CALM2; CALM3; CAMKV; CATSPER2; CBX5.
MAX controls expression of CBX6; CBX8; CCAR1; CCDC191; CCDC6; CCER1; CCND1; CCNYL1; CCT5; CD164; CD2; CDC14A; CDK16; CDK2; CDK5R1; CDKL5; CDKN2C; CEBPA [PMID 7556187, 12695333]; CEBPB; CELF1; CELF4; CELSR3; CEP63; CFL1; CGREF1.
MAX controls expression of CHD4; CHRM1; CHST11; CIPC; CITED1; CITED2; CLCN2; CLIP2; CLN3; CLUH; CNBP; CNNM1; COL2A1; COMMD3; COPZ1; CPEB4; CPNE5; CPT1A; CRABP2; CREBZF; CRK; CRMP1; CSDE1 [PMID 12747840]; CSK; CSMD3.
MAX controls expression of CSRP3; CTIF; CTSA; CTSF; CUL5; CUTA; CXCL14; CYP2D6; DAZAP1; DAZL; DBP; DCAF11; DCAF17; DCT; DCTN4; DCTPP1; DDX3X; DENND6A; DERL3; DHX35; DIABLO; DIAPH1; DIP2B; DLGAP4; DLL4.
MAX controls expression of DLX1; DLX2; DNAAF6; DNAJB5; DNAJC11; DNMT3A; DPAGT1; DRD1; DSCAM; DUSP1; DUSP7; DVL2; DYM; DZIP1; E2F8; EBAG9; EEF1B2; EFNB1; EGR3; EIF3A; EIF3B; EIF4B; EIF4E [PMID 8327497, 18593934]; EIF4G1 [PMID 18593934]; EIF5A.
MAX controls expression of ELAVL3; ELOVL6; EME1; EN1; ENO3; ENOPH1; ENPP2; ENPP6; EPB41; EPB41L3; EPB41L4B; EPC1; EPHA2; EPS8; ESRP2; ESRRA; ETF1; ETV1; ETV4; EWSR1; EXOSC5; FAM117B; FAM89B; FBL; FBXL19.
MAX controls expression of FBXW7; FCHSD2; FEN1; FGF14; FGF19; FGF20; FGF6; FKBP10; FKBP11; FKBP5; FLT3; FMR1; FOXA2; FOXD3; FOXF2; FOXJ3; FOXO3; FRMD4A; FXR1; FXR2; FZD6; G6PC3; GABARAP; GADD45G; GALNT4.
MAX controls expression of GAPDH [PMID 10823814, 12695333]; GATA4; GATA5; GCSH; GET3; GFI1; GGN; GIGYF2; GIT1; GJA1; GLB1L; GLS2; GLYR1; GNAS; GNB2; GNL3; GPC3; GPM6B; GPR17; GPR65; GPRC5C; GPS1; GPX1; GRHL3; GRIN2B.
MAX controls expression of GSX1; GTF2A1; GTF2H1; GUCY1A2; H1-10; H2AZ1; H3-3A; H3-3B; HAPSTR1; HBP1; HDGF; HENMT1; HEXA; HHEX; HHIP; HIF1A; HIRA; HMGA1 [PMID 10891489]; HMOX1; HNRNPA1; HNRNPA3; HNRNPD; HNRNPDL; HNRNPH3; HNRNPR.
MAX controls expression of HOXA1; HOXA11; HOXA3; HOXA7; HOXA9; HOXB4; HOXB5; HOXB7; HOXB9; HOXC11; HOXC4; HOXC5; HOXD10; HPCA; HPCAL4; HPS5; HS3ST3B1; HSF4; HSP90B1; HSPA4 [PMID 1562593, 6438521]; HSPA9; HSPBAP1; HSPH1; ID1; IFRD2.
MAX controls expression of IGF1R; IGF2BP1; IGF2R; IGSF22; IL10; ILF3; INO80; INSM1; IP6K1; IPO13; IPO7; IQGAP2; IRF2BPL; IRF9; IRS4; IRX2; IRX2-DT; ISL1; IVNS1ABP; JADE1; JMJD1C; JPT1; KANSL1L; KANSL3; KAT5.
MAX controls expression of KAT6A; KBTBD2; KCMF1; KCNE4; KCNH2; KCNH4; KCNK5; KCNN4; KCNQ5; KCNT2; KCTD15; KDM3A; KDM6A; KIAA0586; KICS2; KIT; KLF10; KLF11; KLF13; KLHL28; KLHL35; KMT2A; KPNB1; KRTCAP2; KTN1.
MAX controls expression of L1CAM; LAMB1; LAMP1; LAP3; LEF1; LEMD2; LIG3; LIN28A; LINC01106; LMO3; LONRF3; LPXN; LRFN5; LRP5; LRP8; LRRC2; LRRC59; LSM14A; LYAR; LYPD1; LZTFL1; LZTS2; MAEL; MAML3; MAN2A2.
MAX controls expression of MANF; MAP7; MARCHF8; MARCKSL1; MAT2A; MBNL1; MCM2; MEOX2; METAP1D; METTL8; MEX3B; MGME1; MIA2; MICAL2; MICU1; MID1IP1; MIDEAS; MKRN3; MLXIP; MMP11; MMP23A; MMP23B; MNT; MON1A; MORF4L2.
MAX controls expression of MPP3; MRPL27; MRPL40; MTCH2; MTFP1; MTHFD1; MXD4 [PMID 12418961, 16167342]; MYCL; MYLIP; MYO19; NAA30; NAA50; NACA; NADK2; NAT8L; NCL [PMID 10606642, 12776177, 16269333, 17599065]; NDUFA7; NDUFS1; NEURL2; NEUROD1; NEUROD2; NEUROD6; NEUROG3; NFATC4; NIT1.
MAX controls expression of NKAPD1; NKX2-8; NMNAT2; NOL4L; NOLC1; NOP56; NOTCH1; NPHS1; NPM1 [PMID 11604407]; NPTX1; NR0B2; NR1D1; NR2E1; NR5A1; NR6A1; NRAS; NRIP3; NSF; NSMF; NSUN2; NTN3; NUDC; NUP62CL; NUTF2; OBI1.
MAX controls expression of ODC1 [PMID 8297793, 8356088, 12776737]; OGDHL; OGN; OLFM2; OPRD1; OSBPL10; OSM; OSR1; P3H4; PA2G4; PABPC1; PABPC4; PAICS; PAIP2; PAX2; PAX6; PBRM1; PCBP4; PCDHA10; PCED1A; PCYT2; PDGFB; PDIA2; PDIA4; PDK2.
MAX controls expression of PDP2; PER1; PES1; PFDN2; PFN1; PGRMC2; PHF20; PHF20L1; PHF7; PICALM; PIGW; PIP4K2B; PITPNA; PITX3; PKN1; PLAG1; PLAGL1; PLCD1; PLCG2; PLEKHA6; PLXNC1; PMEL; POC1B; POGK; POLR1G.
MAX controls expression of POLR2H; POLR3E; POU3F2; PPARGC1B; PPAT; PPCS; PPM1A; PPP1R3C; PPP1R9B; PPP2R2B; PPRC1; PRDM4; PRDX4; PRKAG2; PRKCG; PRKCH; PRMT1; PRPS1; PRR7; PSME3; PSME3IP1; PTCH1; PTCHD4; PTF1A; PTGES2.
MAX controls expression of PTGR3; PTK7; PTMA [PMID 1989881, 8196628, 12776177]; PTOV1; PUS1; QTRT1; QTRT2; RAB30; RAB35; RAB3IL1; RAI14; RAMP2; RANBP1; RAPGEF6; RASGEF1B; RBBP4; RBBP7; RBM15B; RBM24; RBM26; RCL1; RCOR2; RELB; RFX4; RFX5.
MAX controls expression of RGL1; RHBDD3; RHEBL1; RIMKLA; RLF; RLIM; RMND1; RND3; RNF125; RNF128; RNF146; RPA1; RPL13A; RPS19; RPS2; RPS28; RPS6KA3; RPS6KA5; RRAGB; RSPO2; RSPRY1; RTBDN; RTN4RL2; RUNX2; SALL1.
MAX controls expression of SASH3; SATB2; SCML2; SCRT2; SCYL1; SDC1; SDHB; SDK1; SEC23IP; SEC61A1; SEMA7A; SEPTIN3; SERBP1; SERPINF1; SEZ6L2; SFXN2; SGCD; SHMT1 [PMID 12138190]; SHOC1; SIGMAR1; SIRT1; SIX1; SIX5; SLC12A4; SLC12A5.
MAX controls expression of SLC17A9; SLC1A1; SLC1A7; SLC25A32; SLC25A33; SLC25A5; SLC26A2; SLC31A2; SLC38A2; SLC38A5; SLC43A1; SLC49A4; SLC6A15; SLCO1C1; SMAD2; SMAD7; SMC3; SMCR8; SMYD4; SNAP25; SNCAIP; SNRNP70; SNTB2; SNX16; SNX5.
MAX controls expression of SOCS3; SOX10; SOX12; SOX4; SPAG9; SPG21; SPINK5; SPNS1; SPOP; SPPL3; SRF; SRP72; SSR1; ST3GAL2; STAG2; STARD13; STAT3; STEEP1; STMN1; STXBP2; SUCLG2; SUGP2; SUMF1; SUN2; SUPT16H.
MAX controls expression of SYBU; SYNCRIP; SYT12; SYT3; SYT6; SYT7; TAC1; TADA1; TAF11; TAF6L; TAOK1; TAOK2; TBC1D15; TBX2; TCERG1; TCF4; TCOF1; TEF; TENM1; TESK2; TET2; TFAP2C; TFAP4; TFRC [PMID 16508012]; TGFB2.
MAX controls expression of TGIF1; TGIF2; THUMPD2; TIMM10; TIMM8A; TIMM9; TIMP3; TMEM108; TMEM109; TMEM132E-DT; TMEM156; TMEM248; TMEM258; TMEM43; TMEM59L; TNFRSF21; TNPO2; TOGARAM1; TOM1; TOP1; TOP3A; TOPORS; TOX2; TP53 [PMID 8494784]; TRIB1.
MAX controls expression of TRIM37; TRIM46; TRIM8; TRMO; TRMT2A; TRPC4AP; TSC22D2; TSC22D4; TSEN2; TSHZ2; TUBA4A; TUBA4B; TXLNG; TXNDC12; TYR; TYRO3; TYRP1; U2AF2; UBA1; UBE2B; UBE2D3; UBE2S; UBE4B; UBIAD1; UBR4.
MAX controls expression of UBR5; UBXN10; UBXN6; UCHL1; UMPS; URI1; USP15; USP34; USP36; UTP14A; UTP4; UTY; UVRAG; VAPA; VAX1; VEGFA; VGF; VNN1; VPS16; VPS33A; VPS37B; WDR17; WEE1; WFIKKN2; WIPI1.
MAX controls expression of WNT1; WRAP53; WWC1; XPO1; XRN2; XYLT2; YEATS2; YTHDF2; ZBTB10; ZBTB49; ZBTB8OS; ZC3H10; ZCCHC7; ZDHHC14; ZDHHC5; ZFP1; ZFP36L1 [PMID 12747840]; ZFP91; ZFYVE26; ZHX2; ZIC1; ZMYND12; ZNF296; ZNF318; ZNF362.
MAX controls expression of ZNF367; ZNF503; ZNF565; ZNF574; ZNRF2.
MAX has its expression controlled by AHR; CUX1; GTF2A1; GTF2A2; HIF1A; IL10; MAZ; MECOM; MEF2A; MYC; MYCN; NRF1; PAX4; SPI1; TGIF1; VSX1; ZBTB14.